THERAPEUTIC GLUCOCORTICOID
Homo sapiens, Harmonizome dataset DGIdb Drug Targets 2026

Link: https://dgidb.org/results?searchType=drug&searchTerms=THERAPEUTIC GLUCOCORTICOID
Set type: drug
Association: protein-drug associations by data aggregation and curation
Measurement: association by data aggregation

Genes (34):
- CD163 (CD163 molecule)
- APOA2 (apolipoprotein A2)
- ACTC1 (actin alpha cardiac muscle 1)
- MUC5AC (mucin 5AC, oligomeric mucus/gel-forming)
- SLC9A3 (solute carrier family 9 member A3)
- AANAT (aralkylamine N-acetyltransferase)
- CALR (calreticulin)
- ATF2 (activating transcription factor 2)
- DNTT (DNA nucleotidylexotransferase)
- MT1H (metallothionein 1H)
- TAT (tyrosine aminotransferase)
- SFTPA1 (surfactant protein A1)
- IL15 (interleukin 15)
- AQP1 (aquaporin 1 (Colton blood group))
- STAT6 (signal transducer and activator of transcription 6)
- ANXA1 (annexin A1)
- SLC2A1 (solute carrier family 2 member 1)
- MMP1 (matrix metallopeptidase 1)
- F2R (coagulation factor II thrombin receptor)
- CREBBP (CREB binding lysine acetyltransferase)
- IFNG (interferon gamma)
- MGMT (O-6-methylguanine-DNA methyltransferase)
- BGLAP (bone gamma-carboxyglutamate protein)
- HLA-A (major histocompatibility complex, class I, A)
- ALOX5 (arachidonate 5-lipoxygenase)
- XDH (xanthine dehydrogenase)
- SLC2A4 (solute carrier family 2 member 4)
- ACE (angiotensin I converting enzyme)
- GLS (glutaminase)
- TSHR (thyroid stimulating hormone receptor)
- NTRK1 (neurotrophic receptor tyrosine kinase 1)
- ABL1 (ABL proto-oncogene 1, non-receptor tyrosine kinase)
- CDK2 (cyclin dependent kinase 2)
- NR3C1 (nuclear receptor subfamily 3 group C member 1)
